# Megalencephalic leukoencephalopathy with subcortical cysts

Organism: Homo sapiens
Source: Enrichr library Rare Diseases GeneRIF ARCHS4 Predictions
Set type: genes associated with a disease
Resource: https://www.ncbi.nlm.nih.gov/gene/about-generif

Genes (200):
AADACL2, ABAT, ABCA2, ACAP3, ACSL6, ADCYAP1R1, ADGRB2, ADORA1, AGAP2, AIFM3, AK5, AQP4, ARHGAP26, ARHGEF4, ARNT2, ASPNAT, ATP1A2, ATP1B2, ATP2B2, ATP9A, B3GAT1, BAALC, BPIFC, BRSK1, CA11,
CACNG7, CADM2, CADM3, CADM4, CALM1, CAMK2A, CAMK2B, CAMK2N1, CAMKK2, CEND1, CERS1, CHN1, CLIP2, CPLX1, CPLX2, CSPG5, CTNND2, DAAM2, DIRAS2, DLG4, DNAJB2, DNAJC6, DNM1, DTNA, DYNLL2,
ENHO, FAIM2, FAM131B, FAM168A, FBXL16, FBXO2, FGF1, GABBR1, GABBR2, GABRA1, GABRA4, GABRD, GAS7, GDF1, GDI1, GFAP, GFOD1, GNAO1, GON4L, GPM6B, GPR37L1, GPRC5B, GRIK5, GRIN1, GRIN2A,
HAL, HIPK2, HPCAL4, IDS, IPMK, IRF2BPL, IRS2, ITM2B, ITM2C, ITPK1, ITPKB, KBTBD11, KCNA2, KCNC1, KCNJ10, KCNJ2, KCNJ9, KCNQ2, KIAA0513, KIF1A, KIF1B, KIF5A, KNDC1, KRT77, LGI3,
LMTK1, LMTK3, LONRF2, LRIG1, LRP4, LRRC4B, LRRC69, LYNX1, MAPK4, MAPK8IP1, MAPK8IP2, MAPK8IP3, MAST4, MBP, MT3, MTSS2, MTURN, NABP1, NACC2, NAPB, NCAN, NCDN, NCS1, NDFIP1, NDRG2,
NDRG4, NEDD9, NEUROD2, NLRP1, NRXN2, OGFRL1, OLFM2, PACSIN1, PAQR6, PAQR8, PCDHGC3, PDZD4, PHYHIP, PLEKHB1, PMP2, PNMA8B, PPP2R2C, PPP3R1, PRRT2, PSD, PSD2, PTGDS, QKI, RAB6B, RAPGEF4,
RAPGEF5, RASSF2, RGMA, RORA, RP5-1187M17.10, RPSAP48, RUNDC3A, S100B, SCAMP5, SCD5, SCN2B, SCYL3, SDC3, SEPTIN4, SERPINB13, SFXN5, SIK3, SLC12A5, SLC17A7, SLC1A2, SLC22A17, SLC25A18, SLC25A48, SLC6A1, SNAP25,
SNAP91, SNCB, SNPH, SPARCL1, SPOCK2, SPTBN4, STMN3, STX1B, SV2B, SYN1, SYN2, SYT11, TEF, THRA, TMEM151B, TMOD2, TNK2, TPPP, TRIM9, TSC22D4, TUBB4A, VAMP2, VSNL1, YWHAG, ZBTB18
